Organism: Homo sapiens
Source: Harmonizome dataset GeneRIF Biological Term Annotations
Set type: biological term
Association: gene-biological term associations from literature-supported statements describing functions of genes
Measurement: association by literature curation

Genes (22):
FOLR1 FOLH1 MIR122 IGF2 MR1 IGF1 MTR TGFB1 IL2 F2RL2 SRC LEP MTHFD1 KRAS TNF MTHFR IL6 ALB DHFR SLC19A1 ARHGAP35 NFKB1

Gene list: folic
